Organism: Rattus norvegicus
Source: miEAA, GO Annotations indirect mature

microRNAs (7):
rno-miR-34a-3p, rno-miR-29a-3p, rno-miR-21-5p, rno-miR-652-3p, rno-miR-24-3p, rno-miR-350, rno-miR-34a-5p

microRNA set: response to muramyl dipeptide (GO:0032495)
